Organism: Homo sapiens
Source: Harmonizome dataset GO Cellular Component Annotations 2015
Set type: cellular component

Genes (10):
SLC32A1, COBL, IFT52, RGS7, IFT20, PTCH1, CDKL5, IFT57, MAPK8IP1, RGS11

Gene list: dendrite terminus
A structure at the distal end of a dendrite adapted to carry out a specific function, e.g. dendriole. (Gene Ontology, GO_0044292)
Link: http://amigo.geneontology.org/amigo/term/GO:0044292
